CYP4A22
Homo sapiens, miEAA, miRTarBase mature

microRNAs (37):
hsa-miR-26b-5p, hsa-miR-6808-5p, hsa-miR-6769b-5p, hsa-miR-1270, hsa-miR-6766-5p, hsa-miR-3154, hsa-miR-4683, hsa-miR-4781-3p, hsa-miR-541-3p, hsa-miR-4270, hsa-miR-6748-5p, hsa-miR-6134, hsa-miR-1293, hsa-miR-5196-5p, hsa-miR-363-5p, hsa-miR-4483, hsa-miR-654-5p, hsa-miR-6754-5p, hsa-miR-6756-5p, hsa-miR-6745, hsa-miR-3127-5p, hsa-miR-940, hsa-miR-6757-5p, hsa-miR-7515, hsa-miR-211-3p,
hsa-miR-4690-5p, hsa-miR-4747-5p, hsa-miR-4441, hsa-miR-620, hsa-miR-9500, hsa-miR-6893-5p, hsa-miR-3665, hsa-miR-6769a-5p, hsa-miR-6880-5p, hsa-miR-4736, hsa-miR-3185, hsa-miR-506-5p
